Organism: Schizosaccharomyces pombe
Source: Gene Ontology annotations
Aspect: biological process
Evidence codes: EXP inferred from experiment; IBA biological aspect of ancestor; IGI genetic interaction; IMP mutant phenotype

Genes annotated directly (12):
- cdc13 (G2/M B-type cyclin Cdc13): involved in, EXP PMID:12023299
- cdc2 (cyclin-dependent protein kinase Cdk1/Cdc2): involved in, EXP PMID:12023299
- cds1 (replication checkpoint kinase cds1): involved in, IBA
- chk1 (protein kinase Chk1): involved in, IGI with orc1 PMID:12186947; IMP PMID:24006488
- crb2 (DNA repair protein): involved in, IMP PMID:14739927; EXP PMID:15226425; EXP PMID:24074952
- hta1 (histone H2A alpha): involved in, EXP PMID:15226425
- hta2 (histone H2A beta): involved in, EXP PMID:15226425
- rad3 (ATR checkpoint kinase Rad3): involved in, EXP PMID:15226425
- rad4 (BRCT domain protein Rad4): involved in, EXP PMID:24074952
- rad9 (checkpoint clamp complex protein Rad9): involved in, EXP PMID:24074952
- tel1 (ATM checkpoint kinase): involved in, EXP PMID:15226425
- wee1 (protein kinase Wee1): involved in, IGI with orc1 PMID:12186947

Further genes annotated to more specific terms (22):
cdc25, cdc45, dfp1, eme1, gcn1, gcn2, hsk1, hus1, mdb1, mrc1, mre11, mus81, nbs1, rad1, rad17, rad24, rad25, rad26, rad50, rqh1, set9, sfr1

GO term: mitotic DNA damage checkpoint signaling
A signal transduction process involved in mitotic DNA damage checkpoint.
Identifier: GO:0044773
Synonyms: intracellular signaling cascade involved in mitotic DNA damage checkpoint; mitotic DNA damage checkpoint; signal transduction involved in mitotic DNA damage checkpoint
Parent terms: is a DNA damage checkpoint signaling; is a mitotic DNA integrity checkpoint signaling
Child terms with annotated genes: mitotic G2 DNA damage checkpoint signaling (15); mitotic G1 DNA damage checkpoint signaling (2); mitotic intra-S DNA damage checkpoint signaling (20)
